phloem, vascular system
Oryza sativa, Plant Cell Marker DataBase

Plant Ontology: PO:0005417
Tissue: vascular system

Markers, experimental evidence (11):
- LOC_Os04g45900: PMID 23012434
- LOC_Os06g09450: PMID 10555303
- LOC4324913 (TPR repeat-containing protein ZIP4): PMID 33169459
- LOC4348740 (probable inorganic phosphate transporter 1-3): PMID 30567970
- LOC_Os05g51690: PMID 25717036
- LOC_Os02g42950: PMID 17676337
- LOC_Os05g44140: PMID 20495379
- LOC_Os08g41950: PMID 15255870
- LOC_Os03g28330: PMID 10555303
- LOC9270874 (probable aquaporin PIP1-2): PMID 30535321
- LOC9270401 (phosphate transporter PHO1-1-like): PMID 32484878
